Organism: Drosophila melanogaster
Source: TFLink, small- and large-scale evidence

Targets (79):
CG7632, numb, Rpn2, Dab, RpL41, InR, Pdss2, Trf4-1, Chro, eIF2D, CHMP2B, Pih1D1, DEF8, Hsp22, Arl1, MRP, CG43954, kmr, ci, ATP6AP2, PlexB, CG42394, Pal1, CG10646, CG30373,
CG12935, ush, Irk1, CG46310, Trp1-RB, NaCP60E, brm, PIG-F, eIF4G1, Ir-RC, vih, Cds, CG5757, Tcs5, CG1792, Uba2, CG9498, CG11360, GstT4, PGS1, Lasp, Slbp, brwl, skd, CG15771,
CG42360, Fkbp14, mlt, Lon, lin-52, CG3364, Ssl1, Sox14, lgs, Rs1, CG32369, CG11309, gb, CG42361-RA, Pdrg1, Lk6, RpS3A, GstE13, gwl, mip130, kappaTry, CG12214-RB, conv, CG17249, pdgy,
Trp1, CG4707, CG42361, Bro

Transcription factor: Dmel\CG7101 (uncharacterized protein)
